Organism: Gallus gallus
Source: Gene Ontology annotations
Aspect: biological process
Evidence codes: IBA biological aspect of ancestor; IEA electronic annotation; ISS sequence or structural similarity

Genes annotated directly (7):
- ASF1A (anti-silencing function 1A histone chaperone): involved in, IBA
- CABIN1 (calcineurin binding protein 1): involved in, IEA
- CHAF1A: involved in, IBA; IEA; ISS
- CHAF1B: involved in, IEA; ISS
- NASP (nuclear autoantigenic sperm protein): involved in, IBA; IEA
- RBBP4 (RB binding protein 4, chromatin remodeling factor): involved in, IEA; ISS
- UBN1 (ubinuclein 1): involved in, IEA

GO term: DNA replication-dependent chromatin assembly
The formation of nucleosomes on newly synthesized DNA, coupled to strand elongation.
Identifier: GO:0006335
Parent terms: is a chromatin organization
